Organism: Homo sapiens
Source: Enrichr library Rummagene kinases
Set type: gene sets mined from supplementary tables of open-access papers
Resource: https://rummagene.com/

Genes (25):
CDCA7, KRT5, MNAT1, MCM2, CDK6, CDCA5, CDCA8, VGLL1, CDC20, TOP2A, CCNB2, CDC25B, CDCA3, ST14, CDK12, CDKN2A, SLPI, HDGFL3, TK1, CCNG2, CCNH, SLC4A11, CDC45, FOXC1, CCND3

Set: PMC4206873-srep06566-s14.xls-Sheet1-Integrative Investigation On Breast Cancer In ER PR And HER2-defined Subgroups Using mRNA And miRNA Expression Profiling Xiaofeng Dai Ana Chen Zhonghu Bai ERBB2
Study: PMC4206873
